Disease: bradyopsia 2
Species: Xenopus tropicalis
Database: Alliance of Genome Resources disease annotations
Description: A braydopsia that has material basis in homozygous mutation in the RGS9BP gene on chromosome 19q13.
Identifier: DOID:0070364
Synonyms: PERRS2; prolonged electroretinal response suppression-2; RGS9BP-RELATED DISORDERS
Parent terms: is a bradyopsia
Evidence codes: IEA electronic annotation

Associated genes (1):
- rgs9bp (regulator of G-protein signaling 9 binding protein): implicated via orthology, IEA based on RGS9BP (Hsa)
